spermine acetylation (GO:0032919)
Homo sapiens, miEAA, GO Annotations indirect mature

microRNAs (1):
hsa-miR-186-5p
